# regulation of cardiolipin metabolic process

Organism: Bos taurus
Source: Gene Ontology annotations
Aspect: biological process
Evidence codes: IEA electronic annotation; ISS sequence or structural similarity

Any process that modulates the frequency, rate or extent of cardiolipin metabolic process.

Genes annotated directly (2):
- DNAJC19 (DnaJ heat shock protein family (Hsp40) member C19): involved in, ISS; IEA
- PHB2 (prohibitin 2): involved in, ISS

Further genes annotated to more specific terms (1):
SPATA18

Identifier: GO:1900208
Synonyms: regulation of cardiolipin metabolism
Parent terms: is a regulation of phospholipid metabolic process
Regulates: regulates cardiolipin metabolic process
Child terms with annotated genes: positive regulation of cardiolipin metabolic process (1)
